Organism: Homo sapiens
Source: DisGeNET, curated associations
Class: Disease or Syndrome

Associated genes (6):
- COL3A1 (collagen type III alpha 1 chain): score 0.30; ORPHANET; 1 papers
- ELN (elastin): score 0.30; GENOMICS_ENGLAND; 1 papers
- ENG (endoglin): score 0.30; ORPHANET; 1 papers
- TGFBR3 (transforming growth factor beta receptor 3): score 0.30; ORPHANET; 1 papers
- ANGPTL6 (angiopoietin like 6): score 0.30; ORPHANET; 1 papers
- ANIB1 (aneurysm, intracranial berry 1): score 0.30; GENOMICS_ENGLAND; 0 papers

Disease: ANEURYSM, INTRACRANIAL BERRY, 1 (disorder)
UMLS: C1862932
